GO0030511 positive regulation of transforming growth factor beta receptor signaling pathway
Rattus norvegicus, miEAA, miRWalk GO mature

microRNAs (6):
rno-miR-146a-5p, rno-miR-222-3p, rno-miR-221-3p, rno-miR-29a-3p, rno-miR-145-5p, rno-miR-9a-5p
